Organism: Homo sapiens
Source: Probes & Drugs

Targets (8):
- ALAD (aminolevulinate dehydratase): inhibitor
- CA2 (carbonic anhydrase 2): inhibitor
- FGF1 (fibroblast growth factor 1): inhibitor
- HMOX1 (heme oxygenase 1): inhibitor
- HPGDS (hematopoietic prostaglandin D synthase): inhibitor
- LACZ: inhibitor
- NOS1 (nitric oxide synthase 1): inhibitor
- UTP25 (UTP25 small subunit processome component): inhibitor

Compound: FORMIC ACID
